# PMC4652166-srep16795-s4.xls-STAT1-Unnamed 1 STAT1

Organism: Homo sapiens
Source: Enrichr library Rummagene transcription factors
Set type: gene sets mined from supplementary tables of open-access papers
Resource: https://rummagene.com/

Genes (11):
- CCL2 (C-C motif chemokine ligand 2)
- CXCL11 (C-X-C motif chemokine ligand 11)
- HERC6 (HECT and RLD domain containing E3 ubiquitin protein ligase family member 6)
- IFIT3 (interferon induced protein with tetratricopeptide repeats 3)
- NOS2 (nitric oxide synthase 2)
- OASL (2'-5'-oligoadenylate synthetase like)
- RARB (retinoic acid receptor beta)
- SAMHD1 (SAM and HD domain containing deoxynucleoside triphosphate triphosphohydrolase 1)
- TAP1 (transporter 1, ATP binding cassette subfamily B member)
- TNF (tumor necrosis factor)
- TRAFD1 (TRAF-type zinc finger domain containing 1)

Study: PMC4652166
